Organism: Xenopus tropicalis
Source: Gene Ontology annotations
Aspect: cellular component
Further genes annotated only to more specific terms: 669
Evidence codes: IEA electronic annotation

Genes annotated directly (1):
- lbr (lamin B receptor): located in, IEA

GO term: organelle envelope
A double membrane structure enclosing an organelle, including two lipid bilayers and the region between them. In some cases, an organelle envelope may have more than two membranes.
Identifier: GO:0031967
Parent terms: is a cellular anatomical structure; part of membrane-bounded organelle; part of intracellular organelle
Child terms with annotated genes: nuclear envelope (162); mitochondrial envelope (514); organelle inner membrane (339); organelle outer membrane (118); organelle envelope lumen (44)
